Organism: Candida parapsilosis CDC317
Source: Gene Ontology annotations
Aspect: molecular function
Evidence codes: IDA direct assay; IEA electronic annotation

Genes annotated directly (2):
- MGM101 (Mgm101p): enables, IDA PMID:26743001
- MTP1: enables, IDA PMID:11114247

Genes annotated directly: enables, IEA (9):
RAD2, MIS11, SMC6, CPAR2_808150, POL1, RTF1, CPAR2_802060, CPAR2_108640, CPAR2_800170

Genes annotated directly: contributes to, IEA (6):
BRN1, MCM6, SMC2, SMC4, YCG1, YCS4

Further genes annotated to more specific terms (2):
PIF1 TEN1

GO term: single-stranded DNA binding
Binding to single-stranded DNA.
Identifier: GO:0003697
Synonyms: ssDNA binding
Parent terms: is a DNA binding
Child terms with annotated genes: sequence-specific single stranded DNA binding (2); DNA/DNA annealing activity (4)
